Organism: Caenorhabditis elegans
Source: WormEnrichr library Coexpression Predicted GO Biological Process 2018
Set type: genes predicted for the term from their co-expression with genes already linked to it

Genes (200):
abce-1 abcf-3 abhd-3.2 acl-8 acly-2 alkb-8 app-1 atad-3 bckd-1B C17G10.1 cars-1 catp-6 cct-4 cdc-48.2 cept-1 chc-1 clh-5 cogc-4 copa-1 copb-1 copb-2 copg-1 coq-5 coq-8 cox-15
cra-1 cri-3 csr-1 cul-3 cyp-31A2 daf-31 daf-41 dars-1 ddl-3 dhod-1 dis-3 dro-1 dyci-1 ears-1 ech-5 eef-2 eelo-2 egl-45 eif-3.B elli-1 elo-2 elo-3 erfa-1 erfa-3 erm-1
exos-4.2 F09E5.3 F44E7.4 F46B6.6 F52C12.2 farl-11 fars-1 fars-3 fbf-2 fce-1 fkb-6 fln-1 gars-1 gcn-1 gfat-2 gmps-1 gsy-1 haf-6 hip-1 hmt-1 hpo-29 hsp-1 hsp-6 hsp-60 hsp-90
iars-1 iars-2 ife-3 K02F3.12 K05C4.5 K10C3.5 K12H4.7 kars-1 kat-1 kca-1 ldp-1 let-754 letm-1 lin-41 map-2 marc-6 mars-1 mlst-8 mppa-1 mppb-1 mrps-15 mrps-18B mrps-9 msh-6 mtrf-1L
mtss-1 mut-14 nars-1 natb-1 nduf-9 nmrk-1 npp-9 nra-2 nsun-1 nsun-2 nud-1 nuo-1 nuo-5 oatr-1 ocrl-1 pars-1 pas-4 pas-7 pgm-1 phb-1 phb-2 pmt-2 ppgn-1 pph-5 ppw-1
prde-1 prmt-5 qars-1 qns-1 R74.7 rack-1 rde-12 rme-8 rpl-10L rpl-11.1 rpl-14 rpl-15 rpl-17 rpl-22 rpl-24 rpl-3 rpl-35 rpl-6 rpl-7 rpl-8 rpl-9 rplp-0 rpn-1 rpn-5 rps-14
rps-15 rps-20 rps-23 rps-3 rps-4 rps-5 rps-7 rps-8 rpsa-1 rpt-6 rrf-3 sart-3 sdha-2 sec-23 skih-2 smgl-1 spg-7 spl-1 sptl-1 sqv-1 sqv-4 sti-1 T04A8.7 T05H10.1 T22D1.3
tars-1 tbcd-1 thum-1 top-3B tpi-1 tpp-2 tsn-1 tufm-1 tufm-2 ubh-4 ubq-2 umps-1 vars-1 vha-7 vps-35 vps-54 wars-1 wrn-1 xpo-3 Y45F10D.7 Y48C3A.20 Y53C12B.1 Y53G8AR.8 Y54E10A.11 Y92H12BL.1

Gene list: translational termination (GO:0006415)
